# MYB

Organism: Homo sapiens
Source: Harmonizome dataset ENCODE Transcription Factor Targets
Set type: transcription factor
Association: target gene-transcription factor associations by binding of transcription factor near transcription start site of gene
Measurement: transcription factor DNA-binding by ChIP-seq

v-myb avian myeloblastosis viral oncogene homolog. This gene encodes a transcription factor that is a member of the MYB family of transcription factor genes. The protein contains three domains, an N-terminal DNA-binding domain, a central transcriptional activation domain and a C-terminal domain involved in transcriptional repression. This protein plays an essential role in the regulation of hematopoiesis and may play a role in tumorigenesis. Alternative splicing results in multiple transcript variants. [provided by RefSeq, Jun 2009] (NCBI Entrez Gene Database, 4602)

Genes (582):
LPIN2, ZC3H13, CSPP1, ZNF496, HM13, MED26, QSOX1, KANSL1L, KLHL22, TBXT, S100Z, ZBTB9, TFR2, GZF1, IGLL1, OAF, KIF3B, CIAO2A, PEX13, SNORD52, DUSP23, USP14, MACIR, POLH, PQBP1,
ZZEF1, LIPA, GRM4, NDUFS5, KDM2A, CALR, GLB1L, MIS18BP1, CSGALNACT2, SLC17A4, ARHGAP33, NR2C2, MRPL18, CYB5D2, EZH2, TLNRD1, ASH2L, COX20, NDUFAF3, GOLGA7B, CAPRIN1, TRMT112, ARHGAP25, EMC9, CKS2,
KCTD9, TXK, PSMB8, PLN, KDM5C, VPS37A, SNX31, POLR1H, RIMBP3, GM2A, UBOX5, ACYP1, SETX, VTA1, BID, UQCRQ, ABCB4, BLTP1, PTGS1, RDH11, METTL6, GTF2H1, PHRF1, DOCK10, SP4,
CCDC61, ZNRF1, PKNOX1, PRADC1, SETD3, DDB1, BIRC2, YJU2B, EDC4, CYP21A2, SLC39A11, MIR143, TBL1XR1, KAT7, HNRNPLL, LEPROT, BLTP3A, EXOC8, UBL5, CNTROB, ERV3-1, CBLL1, CSTF1, WAPL, HDAC7,
DDX49, DDIT3, MIR222, AP1AR, SUGCT, PRRC2A, GRK2, KIF11, ENTREP3, FAM216A, STAR, SLC40A1, YIPF2, CIMAP1C, POC5, TIMM17B, IFT80, SPRTN, MRRF, SHOC2, ERI3, TRIM28, COX6C, RABGAP1L, LCORL,
NDUFA9, ZC3H7A, TNPO1, PTPN13, FANCE, PLEKHA6, TRAPPC1, HECA, PTRHD1, ERMP1, UXT, STX2, MMP27, XPO5, MCRS1, ARID1B, CIB1, MSL3, HYCC1, USP11, TTBK2, XRN2, EMP3, SLC22A3, G6PC3,
PEF1, TBC1D31, CARF, TBC1D15, ATP5F1A, NRROS, C14orf119, SSU72, XRCC2, TIMM9, HNRNPM, TNIP3, DUS3L, RALY, CHTF8, DMWD, RUVBL2, ACTR8, STK16, PTPN7, LUC7L, FNIP2, MAPK14, GATA1, RIPPLY1,
ACIN1, POLR2A, NAA80, WDR12, NICN1, MBTD1, SCYL2, TSEN15, RSU1, PABPC1, ZNF598, ABCF1, SPINT2, SMIM13, GOLGA2, HPS5, PPIP5K2, OCRL, TMEM185A, MIR145, DTL, MIR425, COIL, RCSD1, IL3RA,
IRF3, FLOT1, NOL8, MLEC, ICAM2, CDC42EP3, HMGXB3, CDC20, NDST2, CPA3, RNF19A, CCT7, DDX39A, DVL2, STEEP1, BORCS7, RBMX, SLX4IP, MIR23A, ANKRD12, SLC16A13, NOP53, SEPTIN8, KCTD7, SNX32,
SPIRE2, WDR37, CBFA2T3, CDC37L1, NRAP, REPS2, NEAT1, BCAP31, MBTPS2, KCNQ1, GATC, PTK2B, HORMAD2, DHX8, MFSD2B, NCAM2, CCDC87, SMIM5, SPN, GNG13, PBX4, SUPV3L1, SWI5, HOMER3, ERLIN2,
BYSL, PHF7, CD248, TAGAP, ANAPC1, IRX5, SESN1, PKLR, PDCD2, DEF6, ADAMTS3, GMFB, MIR27A, PUS10, BCL2L13, ZMAT1, CDR2, PEX6, RBP2, PPP1R35, MAN2A1, GAL3ST2, LRWD1, PRIMPOL, SNORA70,
SNAI1, PIGQ, CAPZA1, ASRGL1, CRAT, CEP83, SDCCAG8, PNO1, KDM5B, SUSD6, REM2, GBF1, NFE2L2, NWD1, JAK1, S1PR1, ZBTB49, KMT2A, TBC1D25, CWC15, USF3, GPR174, SNRNP35, ERH, BBIP1,
ARAP3, UQCC1, SH3GLB1, LGALS1, OLR1, FAM117B, TAF5L, ADD1, WEE1, KIF20A, MRGPRE, L3MBTL2, ZNF275, BMERB1, ST7L, C1orf52, SIK3, TCP1, CTSE, PTPRVP, TXLNG, GYS1, NXT2, RBM14, LSM2,
CAGE1, ARF4, COX7C, RNF139, ZNF182, CCS, FAM169A, TRIAP1, TBP, SNORD61, HMGA1, SLC22A8, MKKS, UTP4, KIAA0586, TFG, CDKN2C, RIPOR1, MIR191, DCAF7, TMEM217, PCNX2, FBXL12, BPNT2, TARDBP,
SNX9, CRLF2, PSMB1, SETD5, RASA3, LMO2, MPLKIP, TBC1D22B, WIZ, SMIM24, ACER3, GPS2, DOK3, TIMM29, MMACHC, CEP76, BCLAF1, TMED2, DMAP1, ARL6IP1, CUL7, GNAI3, WRN, BAP1, RSPH3,
EP400, VAPA, SNX27, PBDC1, DOCK8, ILRUN, MPZL2, SAPCD1, BRD8, ATP6V0E1, TCHP, USP6NL, UBB, BRDT, UBE2W, TMT1A, HLA-DMB, TRIM56, MRS2, PPP1R11, CENPL, RAD17, MIR24-2, HNRNPU, RSBN1,
ARL2, CCDC14, SLC25A37, TAF9, PRSS50, RAB5IF, PHF6, RIOX1, SLC39A9, SUB1, P2RX4, CALM3, RASD1, PRDX5, TESMIN, FRAT2, RFX5, KNL1, BANP, F2, SELENOM, SF3B1, HNRNPH1, DIABLO, RANBP2,
HSPA4L, ZFP1, COPS5, ZDHHC9, ADCY6, NUF2, BTBD9, LST1, PLOD3, ZNHIT1, CA1, SRFBP1, YY1, SLC18A2, VCPIP1, MAZ, PTPA, GALNT6, TGIF1, MRPL52, EZR, KCNU1, MAP2K5, PGS1, SLC22A4,
MED20, CDCA2, PLGRKT, NUDT19, MED14, PIK3R6, TNPO3, CEP20, TMEM144, SIMC1, ABCD1, MILR1, TKFC, ZFP91, CD164L2, LPXN, UPF1, NAT10, MARK2, ZBED4, RBM18, CEP295, EIF4E, ARHGAP11A, CEP57L1,
ZNF106, CENPO, VAMP8, STXBP1, RABGEF1, CNOT6L, SSX2IP, TSPO2, MTA2, SNORA64, PGRMC1, IFNGR2, CENPP, DNAJC10, C2orf68, TNRC6C, FAM156A, DARS2, SLC26A1, ITIH3, KCNE3, LUC7L3, CD68, UTP18, GNA12,
SNX1, UBE2T, AURKA, ATP7B, RB1CC1, SKIL, TACC1, PSMG2, GPX1, SEC11C, POLR1HASP, ACOT7, CUEDC1, B9D2, COPE, ITGA5, SPG7, SH3KBP1, ADGRE5, ORAI3, DNAAF10, CBL, ENOX2, HYLS1, TREML1,
POMT1, CCNK, GDF9, URM1, GPN3, TMEM126A, GINS1, VIM, CASP3, SREBF1, TMEM33, PPAN, DPY19L4, FBXO34, TAF2, EAF1, CEP43, RIOK1, SLC25A51, GDPGP1, NPHP1, CGGBP1, BLOC1S5, TBC1D5, ASB1,
SELPLG, GOLGA1, PLSCR2, AP2B1, SRSF7, CCDC97, LRMDA, TNFRSF4, FNDC10, IBA57, INTS7, FBXO43, HYAL3, RNF186, PTBP1, KDM4D, BCL2L12, SMC4, CIT, CALM2, INAFM1, CPT1C, GIN1, CCP110, GLCCI1,
SLC25A21, CEP70, FASTKD5, TNFAIP2, SPTY2D1, LYAR, PIGV

Link: http://www.ncbi.nlm.nih.gov/gene/4602
